Organism: Homo sapiens
Source: Orphanet rare diseases and associated genes

Associated genes (1):
- HOXA1 (homeobox A1): disease-causing germline mutation(s), PMID:18412118

Disease: Athabaskan brainstem dysgenesis syndrome
A rare, genetic, neurological disorder characterized by horizontal gaze palsy, sensorineural deafness, central hypoventilation, developmental delay, and intellectual disability, described in persons of Athabascan American Indian heritage. Swallowing dysfunction, vocal cord paralysis, facial paresis, seizures, internal carotid artery, and cardiac outflow tract anomalies may be additionally observed. No dysmorphic facial features are associated.
Identifier: ORPHA:69739
Parent terms: is a Congenital cranial dysinnervation disorder; is a Rare syndromic genetic deafness; is a Rare neurologic disease
